DGIdb Drug Targets 2026
Organism: Homo sapiens
Source: Harmonizome
Sets of proteins targeted by drugs by data aggregation

CCR1 (COMPOUND 2B-1 [PMID: 12614873])
TLR4 (PERTUSSIS VACCINE)
GPR119 (LYSOPHOSPHATIDYLETHANOLAMINE; A glycerophosphoethanolamine resulting from partial hydrolysis of a phosphatidylethanolamine, which removes one of the fatty acid groups. The structure is depicted in the image where R(1) = acyl, R(2) = H or where R(1) = H, R(2) = acyl. (Chemical Entities of Biological Interest Ontology, CHEBI_64574))
MVK, GGPS1 (GERANYLGERANYL DIPHOSPHATE; A polyprenol diphosphate having geranylgeranyl as the polyprenyl component. (Chemical Entities of Biological Interest Ontology, CHEBI_15831))
TACR3 ([125I][MEPHE7]NKB)
CHRNA1 (Α-CONOTOXIN GI)
KCNH2, GMNN (FLUNARIZINE HYDROCHLORIDE)
CCR5 (CCR5 MAB)
TOP2A, TOP1 (ACRIDINE CARBOXAMIDE)
FAS (ADENOVIRUS 5-CD40 LIGAND)
OXTR (L-366,509)
PTPN1 (ISIS 113715)
PDGFRB (CDP-860)
HCAR2 (COMPOUND 1Q [PMID: 18029181])
LPAR1 (BMS-986020)
CYP3A4 (ISOQUINE DIHYDROCHLORIDE)
PIK3CD, PIK3CG, PIK3CA (COMPOUND 52 [PMID: 28541707])
CD3D, CD3G, CD3E (ANTI-CD3 MONOCLONAL ANTIBODY)
TSHR, CYP2C9, CYP3A4 (INDOMETHACIN MORPHOLINYLAMIDE)
TACR1 (CP-122721)
CHEK2 (CHK2 INHIBITOR II)
MC5R (AC-C[CYS-GLU-HIS-D-PHE-ARG-TRP-D-CYS]-PRO-PRO-LYS-ASP-NH2)
CCL22 (RECOMBINANT HUMAN 6CKINE)
CHRNA9, CHRNA10, CHRNA1, CHRNA7 (Α-BUNGAROTOXIN)
LHCGR (HCG)
HNF1A (NORLEUCINE)
RORC (COMPOUND 25 [ZHANG ET AL., 2020])
TBXA2R (SQ-29548)
FOLH1 (VIPIVOTIDE TETRAXETAN)
F7, F10 (COAGULATION FACTOR VIIA)
